GO term: phosphodiesterase activity, acting on 3'-phosphoglycolate-terminated DNA strands
Species: Danio rerio
Database: Gene Ontology annotations
Description: Catalysis of the hydrolytic removal of phosphoglycolate from the 3'-terminus of a 3'-phosphoglycolate-terminated DNA strand.
Identifier: GO:0090580
Parent terms: is a phosphoric diester hydrolase activity; is a catalytic activity, acting on DNA
Aspect: molecular function
Evidence codes: IMP mutant phenotype

Genes annotated directly (1):
- tdp1 (tyrosyl-DNA phosphodiesterase 1): enables, IMP (part of adult locomotory behavior) PMID:33514542
